Organism: Homo sapiens
Source: miEAA, GO Annotations indirect mature

microRNAs (50):
hsa-miR-1273h-3p hsa-miR-129-5p hsa-miR-1299 hsa-miR-1304-3p hsa-miR-3158-5p hsa-miR-3166 hsa-miR-3187-3p hsa-miR-335-5p hsa-miR-3663-5p hsa-miR-376a-3p hsa-miR-376b-3p hsa-miR-4418 hsa-miR-4435 hsa-miR-4438 hsa-miR-4527 hsa-miR-4667-3p hsa-miR-4701-5p hsa-miR-4716-5p hsa-miR-4731-5p hsa-miR-4732-3p hsa-miR-4749-3p hsa-miR-4755-3p hsa-miR-4771 hsa-miR-4781-3p hsa-miR-5089-5p
hsa-miR-509-3-5p hsa-miR-509-5p hsa-miR-5193 hsa-miR-548s hsa-miR-5589-5p hsa-miR-588 hsa-miR-6078 hsa-miR-6128 hsa-miR-6131 hsa-miR-619-5p hsa-miR-6503-5p hsa-miR-6504-3p hsa-miR-6506-5p hsa-miR-6753-3p hsa-miR-6807-5p hsa-miR-6854-5p hsa-miR-6881-3p hsa-miR-6887-3p hsa-miR-6890-3p hsa-miR-7107-3p hsa-miR-7151-3p hsa-miR-7705 hsa-miR-874-5p hsa-miR-875-3p hsa-miR-877-3p

microRNA set: all-trans retinol 3,4-desaturase activity (GO:0061896)
